Organism: Danio rerio
Source: Gene Ontology annotations
Aspect: cellular component
Evidence codes: IBA biological aspect of ancestor

Genes annotated directly (1):
- hyou1 (hypoxia up-regulated 1): part of, IBA

GO term: endoplasmic reticulum chaperone complex
A protein complex that is located in the endoplasmic reticulum and is composed of chaperone proteins, including BiP, GRP94; CaBP1, protein disulfide isomerase (PDI), ERdj3, cyclophilin B, ERp72, GRP170, UDP-glucosyltransferase, and SDF2-L1.
Identifier: GO:0034663
Synonyms: ER chaperone complex
Parent terms: is a endoplasmic reticulum protein-containing complex
